Organism: Homo sapiens
Source: miEAA, miRTarBase mature

microRNAs (46):
hsa-let-7a-5p, hsa-let-7b-5p, hsa-let-7c-5p, hsa-let-7d-5p, hsa-let-7e-5p, hsa-let-7f-5p, hsa-let-7g-5p, hsa-let-7i-5p, hsa-miR-1273h-5p, hsa-miR-149-3p, hsa-miR-202-3p, hsa-miR-30b-3p, hsa-miR-30c-1-3p, hsa-miR-30c-2-3p, hsa-miR-3160-3p, hsa-miR-3614-5p, hsa-miR-3689a-3p, hsa-miR-3689b-3p, hsa-miR-3689c, hsa-miR-3929, hsa-miR-4266, hsa-miR-4458, hsa-miR-4478, hsa-miR-4487, hsa-miR-4500,
hsa-miR-4695-5p, hsa-miR-4728-5p, hsa-miR-4779, hsa-miR-485-5p, hsa-miR-558, hsa-miR-6500-3p, hsa-miR-665, hsa-miR-6779-5p, hsa-miR-6780a-5p, hsa-miR-6785-5p, hsa-miR-6788-5p, hsa-miR-6799-5p, hsa-miR-6883-5p, hsa-miR-6884-5p, hsa-miR-6894-5p, hsa-miR-7106-5p, hsa-miR-7160-5p, hsa-miR-7162-3p, hsa-miR-887-5p, hsa-miR-890, hsa-miR-98-5p

microRNA set: PRIM2
